# Inflammatory Bowel Disease

Organism: Homo sapiens
Source: Enrichr library GeDiPNet 2023
Set type: genes associated with a disease
Resource: http://gedipnet.bicnirrh.res.in/

Genes (205):
MAP3K8, HPS1, IRGM, APC2, PNKD, HDAC7, ATG16L1, GPR65, DUSP29, PLAU, NFATC1, TUBD1, IFIH1, IFNGR2, IRF5, SLC22A23, IL18R1, APC, FOSL2, IL21, DNMT3B, VNN1, CDYL2, PTPN22, SEMA6D,
RGS14, NDFIP1, DEFA5, MUC19, PLXNA4, TSPAN14, SLAMF8, INTS11, CCL20, IL10RB, RASSF1, C10orf55, IL10RA, DENND1B, ITGA4, SH2B3, CD6, CD226, HLA-DRB1, ERGIC1, ZGPAT, ICAM1, TNF, FTO, C17orf67,
LPXN, MIR3936HG, PLCG2, IL33R, DELEC1, C1orf141, SUFU, HLA-DQA2, NOD2, INAVA, FEN1, FUT2, CDC42SE2, HORMAD2, TAB2, ZNF300, GPR183, SLC11A1, CRTC3, KSR1, CELSR3, SFRP1, ZMIZ1, TNFRSF6B, IL23R,
THADA, MAML2, LINC00824, BOK-AS1, CREM, HLA-DQA1, GPR35, CRTC3-AS1, SPDEF, DAP, PUS10, STAT3, ADCY3, ZNF831, ATXN2, BTBD8, TYK2, FERMT1, SPMIP7, UBE2L3, IL27, LRRK2, RTEL1-TNFRSF6B, ANKRD55, BANK1,
CDC37, GNA12, SHC1, PHACTR2, TM9SF4, ITGB8, LRRC8D, BSN, TRAF3IP2-AS1, EPHB4, PLA2G4A, PITX1-AS1, MST1, ITGAL, CDKAL1, LACC1, BLTP1, CARINH, LINC00598, GATD3, ADCY7, RIT1, TRAF3IP2, SH2B1, CCND3,
LINC02745, CD28, CUL2, RPSAP35, GALC, SLAIN2, ITLN1, CIT, IMPG2, TET2, PTK2B, GPR18, LINC00484, F5, NOTCH1, DUSP16, CCDC26, MAGI2, NR5A2, SP140, SYN3, OSMR, PRKCB, BRD2, AMZ1,
PTGS2, LITAF, SKAP2, IRF6, ETS1, CARD9, ERAP2, PRDM1, FADS2, NUDT15, CAMK2A, IL18RAP, BACH2, IL2RA, IFNG-AS1, GRID2IP, TNFSF15, TAB2-AS1, GLYAT, SMAD3, TEX41, XIAP, UBAC2, PSMG4, IL10,
PARK7, HGFAC, SFRP2, DAP3, STAT4, SBNO2, CPEB4, ABCB1, FAM171B, ZNF300P1, FCGR2A, SLC22A4, ATXN2L, EEF1AKMT2, SCAMP3, RMI2, HLA-B, IL6, TMBIM1, TGFB1, SNX20, LINC01620, PTPN2, GCKR, SLC39A11,
FOXP1, IPMK, PYGO2, LPP, CUL1
